Relations of Homo sapiens SIRT7 in curated interaction databases, through Pathway Commons

SIRT7 interacts with AARS1 (BioGRID) [PMID 22586326]; AATF (BioGRID) [PMID 22586326]; ABCE1 (BioGRID) [PMID 22586326]; ABCF1 (BioGRID) [PMID 22586326]; ACACA (BioGRID) [PMID 22586326]; ACAT1 (BioGRID) [PMID 22586326]; ACIN1 (BioGRID) [PMID 22586326]; ACLY (BioGRID) [PMID 22586326]; ACSL3 (BioGRID) [PMID 22586326]; ACTN1 (BioGRID) [PMID 22586326]; ACTN4 (BioGRID) [PMID 22586326]; ACTR2 (BioGRID) [PMID 22586326]; ACTR3 (BioGRID) [PMID 22586326]; ADNP (BioGRID) [PMID 22586326]; AFDN (BioGRID) [PMID 22586326]; AHCTF1 (BioGRID) [PMID 22586326]; AHNAK (BioGRID) [PMID 22586326]; ALDH18A1 (BioGRID) [PMID 22586326]; ALYREF (BioGRID) [PMID 22586326]; ANAPC1 (BioGRID) [PMID 22586326]; ANKHD1 (BioGRID) [PMID 22586326]; ANKRD17 (BioGRID) [PMID 22586326]; ANKRD28 (BioGRID) [PMID 22586326]; ANKRD52 (BioGRID) [PMID 22586326]; ANXA1 (BioGRID) [PMID 22586326].
SIRT7 interacts with ANXA11 (BioGRID) [PMID 22586326]; ANXA6 (BioGRID) [PMID 22586326]; AP1B1 (BioGRID) [PMID 22586326]; AP2B1 (BioGRID) [PMID 22586326]; APP (BioGRID) [PMID 21832049]; AQR (BioGRID) [PMID 22586326]; ARF3 (BioGRID) [PMID 22586326]; ARHGDIA (BioGRID) [PMID 22586326]; ARID1A (BioGRID) [PMID 22586326]; ASCC3 (BioGRID) [PMID 22586326]; ASNS (BioGRID) [PMID 22586326]; ATAD2 (BioGRID) [PMID 22586326]; ATAD2B (BioGRID) [PMID 22586326]; ATAD3A (BioGRID) [PMID 22586326]; ATF1 (BioGRID) [PMID 22586326]; ATIC (BioGRID) [PMID 22586326]; ATM (BioGRID) [PMID 22586326]; ATP1A1 (BioGRID) [PMID 22586326]; ATP2A2 (BioGRID) [PMID 22586326]; ATR (BioGRID) [PMID 33495326]; ATXN2L (BioGRID) [PMID 22586326]; AURKA (IntAct/BioGRID) [PMID 26496610]; BAZ1B (BioGRID) [PMID 22586326]; BAZ2A (BioGRID) [PMID 22586326]; BEND3 (BioGRID) [PMID 22586326].
SIRT7 interacts with BIRC6 (BioGRID) [PMID 22586326]; BLM (BioGRID) [PMID 22586326]; BMS1 (BioGRID) [PMID 22586326]; BOP1 (BioGRID) [PMID 22586326]; BPTF (BioGRID) [PMID 22586326]; BRD4 (BioGRID) [PMID 30554943]; BRIX1 (BioGRID) [PMID 22586326]; BYSL (BioGRID) [PMID 22586326]; CAD (BioGRID) [PMID 22586326]; CALR (BioGRID) [PMID 22586326]; CANX (BioGRID) [PMID 22586326]; CAP1 (BioGRID) [PMID 22586326]; CAPN1 (BioGRID) [PMID 22586326]; CAPRIN1 (BioGRID) [PMID 22586326]; CBX1 (IntAct) [PMID 21888893]; CBX3 (BioGRID) [PMID 22586326]; CCAR1 (BioGRID) [PMID 22586326]; CCAR2 (BioGRID) [PMID 22586326]; CCDC86 (BioGRID) [PMID 22586326]; CCNB1 (BioGRID) [PMID 32711345]; CCT2 (BioGRID) [PMID 22586326]; CCT3 (BioGRID) [PMID 22586326]; CCT5 (BioGRID) [PMID 22586326]; CDK1 (BioGRID) [PMID 32711345]; CDK9 (BioGRID) [PMID 28655758].
SIRT7 interacts with CEBPZ (BioGRID) [PMID 22586326]; CENPF (BioGRID) [PMID 22586326]; CEP170 (BioGRID) [PMID 22586326]; CGN (BioGRID) [PMID 22586326]; CHD1 (BioGRID) [PMID 22586326]; CHD2 (BioGRID) [PMID 22586326]; CHD4 (BioGRID) [PMID 22586326]; CHD7 (BioGRID) [PMID 22586326]; CHD8 (BioGRID) [PMID 22586326]; CHERP (BioGRID) [PMID 22586326]; CKAP5 (BioGRID) [PMID 22586326]; CKB (BioGRID) [PMID 22586326]; CLTC (BioGRID) [PMID 22586326]; CLUH (BioGRID) [PMID 22586326]; CNOT1 (BioGRID) [PMID 22586326]; COIL (BioGRID) [PMID 22586326]; COL5A1 (BioGRID) [PMID 22586326]; COPA (BioGRID) [PMID 22586326]; COPB1 (BioGRID) [PMID 22586326]; COPB2 (BioGRID) [PMID 22586326]; COPG1 (BioGRID) [PMID 22586326]; COPG2 (BioGRID) [PMID 22586326]; COPS4 (BioGRID) [PMID 28886238]; COPS5 (BioGRID) [PMID 28886238]; CPSF1 (BioGRID) [PMID 22586326].
SIRT7 interacts with CPSF3 (BioGRID) [PMID 22586326]; CRNKL1 (BioGRID) [PMID 22586326]; CSDE1 (BioGRID) [PMID 22586326]; CSE1L (BioGRID) [PMID 22586326]; CSNK2A1 (BioGRID) [PMID 22586326]; CSNK2A2 (BioGRID) [PMID 22586326]; CTCF (BioGRID) [PMID 22586326]; CTDSPL (BioGRID) [PMID 26867678]; CTNNA1 (BioGRID) [PMID 22586326]; CTNNBL1 (BioGRID) [PMID 32711345]; CUL4A (BioGRID) [PMID 28886238]; CUL4B (BioGRID) [PMID 22586326, 28886238]; CUL7 (BioGRID) [PMID 22586326]; CUL9 (BioGRID) [PMID 22586326]; DCAF1 (BioGRID) [PMID 24703702, 33648539]; DCAF11 (BioGRID) [PMID 28886238]; DCAF13 (BioGRID) [PMID 22586326]; DCAF5 (BioGRID) [PMID 28886238]; DCAF7 (BioGRID) [PMID 28886238]; DDB1 (BioGRID) [PMID 22586326, 24703702, 28655758, 28886238, 33648539]; DDX10 (BioGRID) [PMID 22586326]; DDX18 (BioGRID) [PMID 22586326]; DDX20 (BioGRID) [PMID 22586326]; DDX21 (BioGRID) [PMID 22586326]; DDX23 (BioGRID) [PMID 22586326].
SIRT7 interacts with DDX24 (BioGRID) [PMID 22586326]; DDX27 (BioGRID) [PMID 22586326]; DDX31 (BioGRID) [PMID 22586326]; DDX42 (BioGRID) [PMID 22586326]; DDX46 (BioGRID) [PMID 22586326]; DDX51 (BioGRID) [PMID 22586326]; DDX52 (BioGRID) [PMID 22586326]; DDX54 (BioGRID) [PMID 22586326]; DDX56 (BioGRID) [PMID 22586326]; DHX15 (BioGRID) [PMID 22586326]; DHX16 (BioGRID) [PMID 22586326]; DHX30 (BioGRID) [PMID 22586326]; DHX36 (BioGRID) [PMID 22586326]; DHX37 (BioGRID) [PMID 22586326]; DHX38 (BioGRID) [PMID 22586326]; DHX57 (BioGRID) [PMID 22586326]; DHX8 (BioGRID) [PMID 22586326]; DICER1 (BioGRID) [PMID 22586326]; DIDO1 (BioGRID) [PMID 22586326]; DIS3 (BioGRID) [PMID 22586326]; DLAT (BioGRID) [PMID 22586326]; DLD (BioGRID) [PMID 22586326]; DNAJA1 (BioGRID) [PMID 22586326]; DNM2 (BioGRID) [PMID 22586326]; DNMT1 (BioGRID) [PMID 22586326].
SIRT7 interacts with DNTTIP2 (BioGRID) [PMID 22586326]; DOCK7 (BioGRID) [PMID 22586326]; DPYSL2 (BioGRID) [PMID 22586326]; DSP (BioGRID) [PMID 22586326]; DST (BioGRID) [PMID 22586326]; DYNC1H1 (BioGRID) [PMID 22586326]; EBNA1BP2 (BioGRID) [PMID 22586326]; ECPAS (BioGRID) [PMID 22586326]; EDC4 (BioGRID) [PMID 22586326]; EIF3D (BioGRID) [PMID 22586326]; EIF3E (BioGRID) [PMID 22586326]; EIF3I (BioGRID) [PMID 22586326]; EIF3L (BioGRID) [PMID 22586326]; EIF4A1 (BioGRID) [PMID 22586326]; EIF4G1 (BioGRID) [PMID 22586326]; EIF4G3 (BioGRID) [PMID 22586326]; EIF5B (BioGRID) [PMID 22586326]; EIF6 (BioGRID) [PMID 22586326]; ELAVL1 (BioGRID) [PMID 22586326]; ELK4 (IntAct/DIP/BioGRID) [PMID 22722849, 28655758]; ELP1 (BioGRID) [PMID 22586326]; EPB41L2 (BioGRID) [PMID 22586326]; EPB41L3 (BioGRID) [PMID 22586326]; EPPK1 (BioGRID) [PMID 22586326]; ESF1 (BioGRID) [PMID 22586326].
SIRT7 interacts with ESR1 (IntAct/BioGRID) [PMID 31527615]; ESR2 (BioGRID) [PMID 29509190]; EWSR1 (BioGRID) [PMID 22586326]; EXOSC10 (BioGRID) [PMID 22586326]; FAM120A (BioGRID) [PMID 22586326]; FANCI (BioGRID) [PMID 22586326]; FARP1 (BioGRID) [PMID 26867678]; FASN (BioGRID) [PMID 22586326]; FBL (BioGRID) [PMID 22586326, 30540930, 32711345]; FEM1B (BioGRID) [PMID 26867678]; FH (BioGRID) [PMID 22586326]; FKBP4 (BioGRID) [PMID 22586326]; FLNA (BioGRID) [PMID 22586326]; FLNB (BioGRID) [PMID 22586326]; FLNC (BioGRID) [PMID 22586326]; FMR1 (BioGRID) [PMID 22586326]; FN1 (BioGRID) [PMID 22586326]; FOXO1 (BioGRID) [PMID 28655758]; FRYL (BioGRID) [PMID 22586326]; FSCN1 (BioGRID) [PMID 22586326]; FTL (BioGRID) [PMID 33961781]; FTSJ3 (BioGRID) [PMID 22586326]; FUBP3 (BioGRID) [PMID 22586326]; FUS (BioGRID) [PMID 22586326]; FXR1 (BioGRID) [PMID 22586326].
SIRT7 interacts with FXR2 (BioGRID) [PMID 22586326]; G3BP1 (BioGRID) [PMID 22586326]; GANAB (BioGRID) [PMID 22586326]; GAPVD1 (BioGRID) [PMID 22586326]; GART (BioGRID) [PMID 22586326]; GCN1 (BioGRID) [PMID 22586326]; GDI1 (BioGRID) [PMID 22586326]; GDI2 (BioGRID) [PMID 22586326]; GEMIN4 (BioGRID) [PMID 22586326]; GEMIN5 (BioGRID) [PMID 22586326]; GFPT1 (BioGRID) [PMID 22586326]; GIGYF2 (BioGRID) [PMID 22586326]; GLYR1 (BioGRID) [PMID 22586326]; GMPS (BioGRID) [PMID 22586326]; GNL2 (BioGRID) [PMID 22586326]; GNL3 (BioGRID) [PMID 22586326]; GPC6 (BioGRID) [PMID 24207024, 26867678]; GSTP1 (BioGRID) [PMID 22586326]; GTF2I (BioGRID) [PMID 22586326]; GTF3C1 (BioGRID) [PMID 22586326]; GTF3C3 (BioGRID) [PMID 22586326]; GTPBP4 (BioGRID) [PMID 22586326]; H1-1 (BioGRID) [PMID 22586326]; H1-10 (BioGRID) [PMID 22586326]; H1-3 (BioGRID) [PMID 22586326].
SIRT7 interacts with H1-4 (BioGRID) [PMID 22586326]; H2AC20 (BioGRID) [PMID 16618798]; H2AX (BioGRID) [PMID 22586326]; H2BC11 (BioGRID) [PMID 22586326]; H2BC13 (BioGRID) [PMID 22586326]; H2BC21 (BioGRID) [PMID 16618798]; H3C1 (BioGRID) [PMID 16618798]; H3C10 (BioGRID) [PMID 16618798]; H3C11 (BioGRID) [PMID 16618798]; H3C12 (BioGRID) [PMID 16618798]; H3C2 (BioGRID) [PMID 16618798]; H3C3 (BioGRID) [PMID 16618798]; H3C4 (BioGRID) [PMID 16618798]; H3C6 (BioGRID) [PMID 16618798]; H3C7 (BioGRID) [PMID 16618798]; H3C8 (BioGRID) [PMID 16618798]; H4C1 (BioGRID) [PMID 16618798, 30804502]; H4C11 (BioGRID) [PMID 16618798, 30804502]; H4C12 (BioGRID) [PMID 16618798, 30804502]; H4C13 (BioGRID) [PMID 16618798, 30804502]; H4C14 (BioGRID) [PMID 16618798, 30804502]; H4C15 (BioGRID) [PMID 16618798, 30804502]; H4C16 (BioGRID) [PMID 16618798, 30804502]; H4C2 (BioGRID) [PMID 16618798, 30804502]; H4C3 (BioGRID) [PMID 16618798, 30804502].
SIRT7 interacts with H4C4 (BioGRID) [PMID 16618798, 30804502]; H4C5 (BioGRID) [PMID 16618798, 30804502]; H4C6 (BioGRID) [PMID 16618798, 30804502]; H4C8 (BioGRID) [PMID 16618798, 30804502]; H4C9 (BioGRID) [PMID 16618798, 30804502]; HADHA (BioGRID) [PMID 22586326]; HCFC1 (BioGRID) [PMID 22586326]; HDAC2 (BioGRID) [PMID 22586326]; HDLBP (BioGRID) [PMID 22586326]; HEATR1 (BioGRID) [PMID 22586326]; HECTD1 (BioGRID) [PMID 22586326]; HELZ (BioGRID) [PMID 22586326]; HELZ2 (BioGRID) [PMID 22586326]; HERC2 (BioGRID) [PMID 22586326]; HERC5 (BioGRID) [PMID 22586326, 28655758]; HK1 (BioGRID) [PMID 22586326]; HNRNPA3 (BioGRID) [PMID 22586326]; HNRNPF (BioGRID) [PMID 22586326]; HNRNPUL1 (BioGRID) [PMID 22586326]; HP1BP3 (BioGRID) [PMID 22586326]; HSPA2 (BioGRID) [PMID 22586326]; HSPA4 (BioGRID) [PMID 22586326]; HSPA9 (BioGRID) [PMID 22586326]; HUWE1 (BioGRID) [PMID 22586326]; HYOU1 (BioGRID) [PMID 22586326].
SIRT7 interacts with IARS2 (BioGRID) [PMID 22586326]; IGF2BP2 (BioGRID) [PMID 22586326]; IGF2BP3 (BioGRID) [PMID 22586326]; IGF2R (BioGRID) [PMID 22586326]; IK (BioGRID) [PMID 22586326]; ILF2 (BioGRID) [PMID 22586326]; IMMT (BioGRID) [PMID 22586326]; IMPDH2 (BioGRID) [PMID 22586326]; INA (BioGRID) [PMID 22586326]; INCENP (BioGRID) [PMID 22586326]; INTS1 (BioGRID) [PMID 22586326]; IPO4 (BioGRID) [PMID 22586326]; IPO5 (BioGRID) [PMID 22586326]; IPO7 (BioGRID) [PMID 22586326]; IQGAP1 (BioGRID) [PMID 22586326]; IRS4 (BioGRID) [PMID 22586326]; ITPR3 (BioGRID) [PMID 22586326]; KARS1 (BioGRID) [PMID 22586326]; KAT2B (BioGRID) [PMID 32404984]; KBTBD7 (IntAct/BioGRID) [PMID 26496610]; KDM1A (BioGRID) [PMID 22586326]; KHSRP (BioGRID) [PMID 22586326]; KIF14 (BioGRID) [PMID 22586326]; KIF1A (BioGRID) [PMID 22586326]; KIF23 (BioGRID) [PMID 22586326].
SIRT7 interacts with KIF4A (BioGRID) [PMID 22586326]; KIF5B (BioGRID) [PMID 22586326]; KLRG1 (BioGRID) [PMID 26867678]; KMT2A (BioGRID) [PMID 22586326]; KPNB1 (BioGRID) [PMID 22586326]; KRI1 (BioGRID) [PMID 22586326]; KRR1 (BioGRID) [PMID 22586326]; LARP1 (BioGRID) [PMID 22586326]; LARP4 (BioGRID) [PMID 22586326]; LARP4B (BioGRID) [PMID 22586326]; LARP7 (BioGRID) [PMID 22586326]; LAS1L (BioGRID) [PMID 22586326]; LCP1 (BioGRID) [PMID 22586326]; LMNA (BioGRID) [PMID 22586326]; LMNB2 (BioGRID) [PMID 22586326]; LONP1 (BioGRID) [PMID 22586326]; LPAR6 (BioGRID) [PMID 26867678]; LPCAT3 (BioGRID) [PMID 26867678]; LRPPRC (BioGRID) [PMID 22586326]; LRRC47 (BioGRID) [PMID 22586326]; LTA4H (BioGRID) [PMID 22586326]; LTF (BioGRID) [PMID 22586326]; LYAR (BioGRID) [PMID 32711345]; MACF1 (BioGRID) [PMID 22586326]; MAGED1 (IntAct/BioGRID/HPRD) [PMID 16169070].
SIRT7 interacts with MAK16 (BioGRID) [PMID 22586326]; MAP1B (BioGRID) [PMID 22586326]; MAP4 (BioGRID) [PMID 22586326]; MAST3 (BioGRID) [PMID 26867678]; MCM3AP (BioGRID) [PMID 22586326]; MCM4 (BioGRID) [PMID 22586326]; MCM5 (BioGRID) [PMID 22586326]; MCM6 (BioGRID) [PMID 22586326]; MCM7 (BioGRID) [PMID 32711345]; MDC1 (BioGRID) [PMID 22586326]; MDM2 (BioGRID) [PMID 28196907]; MDN1 (BioGRID) [PMID 22586326]; ME2 (BioGRID) [PMID 22586326]; MED12 (BioGRID) [PMID 22586326]; MKI67 (BioGRID) [PMID 22586326]; MOV10 (BioGRID) [PMID 22586326]; MPHOSPH10 (BioGRID) [PMID 22586326]; MRE11 (BioGRID) [PMID 22586326]; MRTO4 (BioGRID) [PMID 22586326]; MSH2 (BioGRID) [PMID 22586326]; MSH6 (BioGRID) [PMID 22586326]; MSN (BioGRID) [PMID 22586326]; MTA2 (BioGRID) [PMID 22586326]; MTCL2 (BioGRID) [PMID 22586326]; MTHFD1L (BioGRID) [PMID 22586326].
SIRT7 interacts with MTOR (BioGRID) [PMID 22586326]; MTREX (BioGRID) [PMID 22586326]; MVP (BioGRID) [PMID 22586326]; MYBBP1A (BioGRID) [PMID 22147730, 22586326, 28655758]; MYCBP2 (BioGRID) [PMID 22586326]; MYEF2 (BioGRID) [PMID 22586326]; MYH10 (BioGRID) [PMID 22586326]; MYH14 (BioGRID) [PMID 22586326]; MYH9 (BioGRID) [PMID 22586326]; MYO1B (BioGRID) [PMID 22586326]; MYO1C (BioGRID) [PMID 22586326]; MYO1D (BioGRID) [PMID 22586326]; MYO5A (BioGRID) [PMID 22586326]; NAA15 (BioGRID) [PMID 22586326]; NAP1L1 (BioGRID) [PMID 22586326]; NARS1 (BioGRID) [PMID 22586326]; NAT10 (BioGRID) [PMID 22586326]; NCAPD2 (BioGRID) [PMID 22586326]; NCBP1 (BioGRID) [PMID 22586326]; NCKAP1 (BioGRID) [PMID 22586326]; NCL (BioGRID) [PMID 22586326, 26867678]; NDUFS1 (BioGRID) [PMID 22586326]; NEFL (BioGRID) [PMID 22586326]; NEFM (BioGRID) [PMID 22586326]; NES (BioGRID) [PMID 22586326].
SIRT7 interacts with NF1 (BioGRID) [PMID 22586326]; NIFK (BioGRID) [PMID 22586326]; NIPBL (BioGRID) [PMID 22586326]; NKRF (BioGRID) [PMID 22586326]; NLE1 (BioGRID) [PMID 22586326]; NNT (BioGRID) [PMID 22586326]; NOC2L (BioGRID) [PMID 22586326]; NOC3L (BioGRID) [PMID 22586326]; NOC4L (BioGRID) [PMID 22586326]; NOL10 (BioGRID) [PMID 22586326]; NOL11 (BioGRID) [PMID 22586326]; NOL6 (BioGRID) [PMID 22586326]; NOL9 (BioGRID) [PMID 22586326]; NOLC1 (BioGRID) [PMID 22586326]; NOP14 (BioGRID) [PMID 22586326]; NOP2 (BioGRID) [PMID 22586326]; NOP53 (BioGRID) [PMID 22586326]; NOP56 (BioGRID) [PMID 26867678]; NOP58 (BioGRID) [PMID 22586326, 26867678, 30540930]; NPEPPS (BioGRID) [PMID 22586326]; NPM1 (BioGRID) [PMID 22586326, 33495326]; NR0B2 (BioGRID) [PMID 20375098]; NRF1 (IntAct/DIP) [PMID 25792330]; NSA2 (BioGRID) [PMID 22586326]; NSD1 (BioGRID) [PMID 22586326].
SIRT7 interacts with NSD2 (BioGRID) [PMID 22586326]; NSUN2 (BioGRID) [PMID 22586326]; NUFIP2 (BioGRID) [PMID 22586326]; NUMA1 (BioGRID) [PMID 22586326]; NUP107 (BioGRID) [PMID 22586326]; NUP133 (BioGRID) [PMID 22586326]; NUP153 (BioGRID) [PMID 22586326]; NUP155 (BioGRID) [PMID 22586326]; NUP160 (BioGRID) [PMID 22586326]; NUP188 (BioGRID) [PMID 22586326]; NUP205 (BioGRID) [PMID 22586326]; NUP210 (BioGRID) [PMID 22586326]; NUP214 (BioGRID) [PMID 22586326]; NUP88 (BioGRID) [PMID 22586326]; NUP93 (BioGRID) [PMID 22586326]; NUP98 (BioGRID) [PMID 22586326]; NVL (BioGRID) [PMID 22586326]; NXF1 (BioGRID) [PMID 22586326]; OASL (BioGRID) [PMID 22586326]; OAT (BioGRID) [PMID 22586326]; OSBPL8 (BioGRID) [PMID 22586326]; P4HB (BioGRID) [PMID 22586326]; PABPC1 (BioGRID) [PMID 22586326]; PABPC4 (BioGRID) [PMID 22586326]; PAICS (BioGRID) [PMID 22586326].
SIRT7 interacts with PARN (BioGRID) [PMID 22586326]; PBRM1 (BioGRID) [PMID 22586326]; PCM1 (BioGRID) [PMID 22586326]; PCNT (BioGRID) [PMID 22586326]; PDCD11 (BioGRID) [PMID 22586326]; PDCD6IP (BioGRID) [PMID 22586326]; PDHA1 (BioGRID) [PMID 22586326]; PDIA4 (BioGRID) [PMID 22586326]; PDS5A (BioGRID) [PMID 22586326]; PDS5B (BioGRID) [PMID 22586326]; PELP1 (BioGRID) [PMID 22586326]; PES1 (BioGRID) [PMID 22586326]; PFAS (BioGRID) [PMID 22586326]; PFKP (BioGRID) [PMID 22586326]; PGAM1 (BioGRID) [PMID 22586326]; PGAM5 (BioGRID) [PMID 22586326]; PGK1 (BioGRID) [PMID 22586326]; PHF3 (BioGRID) [PMID 22586326]; PHIP (BioGRID) [PMID 22586326]; PHRF1 (BioGRID) [PMID 22586326]; PLEC (BioGRID) [PMID 22586326]; PLOD1 (BioGRID) [PMID 22586326]; PNN (BioGRID) [PMID 22586326]; PNP (BioGRID) [PMID 22586326]; PNPT1 (BioGRID) [PMID 22586326].
SIRT7 interacts with POGZ (BioGRID) [PMID 22586326]; POLA1 (BioGRID) [PMID 22586326]; POLDIP3 (BioGRID) [PMID 22586326]; POLE (BioGRID) [PMID 22586326]; POLH (IntAct/BioGRID) [PMID 26496610]; POLR1A (BioGRID) [PMID 16618798, 22147730, 22586326, 24207024]; POLR1E (BioGRID) [PMID 24207024]; POLR2A (BioGRID) [PMID 22586326]; POLRMT (BioGRID) [PMID 22586326]; POP1 (BioGRID) [PMID 22586326]; PPARG (BioGRID) [PMID 33955199]; PPIF (BioGRID) [PMID 26867678]; PPM1G (BioGRID) [PMID 22586326]; PPP1CA (BioGRID) [PMID 22586326]; PPP1CB (BioGRID) [PMID 22586326]; PPP1CC (BioGRID) [PMID 22586326]; PPP2R1A (BioGRID) [PMID 22586326]; PPP6R3 (BioGRID) [PMID 22586326]; PRDX4 (BioGRID) [PMID 22586326]; PREP (BioGRID) [PMID 22586326]; PRKDC (BioGRID) [PMID 22586326]; PRKRA (BioGRID) [PMID 22586326]; PRMT5 (BioGRID) [PMID 22586326, 32711345]; PRP4K (BioGRID) [PMID 22586326]; PRPF40A (BioGRID) [PMID 22586326].
SIRT7 interacts with PRPF6 (BioGRID) [PMID 22586326]; PRPF8 (BioGRID) [PMID 22586326]; PRRC2A (BioGRID) [PMID 22586326]; PRRC2B (BioGRID) [PMID 22586326]; PRRC2C (BioGRID) [PMID 22586326]; PSMC2 (BioGRID) [PMID 22586326]; PSMC3 (BioGRID) [PMID 22586326]; PSMC5 (BioGRID) [PMID 22586326]; PSMD1 (BioGRID) [PMID 22586326]; PSMD12 (BioGRID) [PMID 22586326]; PSMD2 (BioGRID) [PMID 22586326]; PSME2 (BioGRID) [PMID 28655758]; PTCD3 (BioGRID) [PMID 22586326]; PUF60 (BioGRID) [PMID 22586326]; PUM1 (BioGRID) [PMID 22586326]; PUM3 (BioGRID) [PMID 22586326]; PWP1 (BioGRID) [PMID 22586326]; PWP2 (BioGRID) [PMID 22586326]; PYGB (BioGRID) [PMID 22586326]; PYGL (BioGRID) [PMID 22586326]; RACK1 (BioGRID) [PMID 22586326]; RAD21 (BioGRID) [PMID 22586326]; RAD50 (BioGRID) [PMID 22586326]; RAF1 (BioGRID) [PMID 36244648]; RAI1 (BioGRID) [PMID 22586326].
SIRT7 interacts with RANBP2 (BioGRID) [PMID 22586326]; RANGAP1 (BioGRID) [PMID 22586326]; RARA (BioGRID) [PMID 22586326, 33495326]; RBBP4 (BioGRID) [PMID 22586326]; RBBP7 (BioGRID) [PMID 22586326, 28886238]; RBM15 (BioGRID) [PMID 22586326]; RBM25 (BioGRID) [PMID 22586326]; RBM28 (BioGRID) [PMID 22586326]; RBM34 (BioGRID) [PMID 22586326]; RBM39 (BioGRID) [PMID 22586326]; RBM6 (BioGRID) [PMID 22586326]; RBMX (BioGRID) [PMID 22586326]; RCC2 (BioGRID) [PMID 22586326]; RCL1 (BioGRID) [PMID 22586326]; RECQL (BioGRID) [PMID 22586326]; RET (BioGRID) [PMID 22586326]; REXO4 (BioGRID) [PMID 22586326]; RFC1 (BioGRID) [PMID 22586326]; RIF1 (BioGRID) [PMID 22586326]; RNH1 (BioGRID) [PMID 22586326]; RNPEP (BioGRID) [PMID 22586326]; RNR1 (BioGRID) [PMID 26867678]; RPF2 (BioGRID) [PMID 22586326]; RPL10 (BioGRID) [PMID 22586326]; RPL10A (BioGRID) [PMID 22586326].
SIRT7 interacts with RPL14 (BioGRID) [PMID 22586326]; RPL15 (BioGRID) [PMID 22586326]; RPL18A (BioGRID) [PMID 22586326]; RPL19 (BioGRID) [PMID 22586326]; RPL21 (BioGRID) [PMID 22586326]; RPL23A (BioGRID) [PMID 22586326]; RPL26 (BioGRID) [PMID 22586326]; RPL3 (BioGRID) [PMID 22586326]; RPL30 (BioGRID) [PMID 22586326]; RPL38 (BioGRID) [PMID 22586326]; RPL4 (BioGRID) [PMID 22586326]; RPL5 (BioGRID) [PMID 22586326]; RPL6 (BioGRID) [PMID 22586326]; RPL7 (BioGRID) [PMID 22586326]; RPL7A (BioGRID) [PMID 22586326]; RPL8 (BioGRID) [PMID 22586326]; RPL9 (BioGRID) [PMID 22586326]; RPL9P7 (BioGRID) [PMID 22586326]; RPL9P8 (BioGRID) [PMID 22586326]; RPLP0 (BioGRID) [PMID 22586326]; RPLP1 (BioGRID) [PMID 22586326]; RPLP2 (BioGRID) [PMID 22586326]; RPN2 (BioGRID) [PMID 22586326]; RPS10 (BioGRID) [PMID 22586326]; RPS12 (BioGRID) [PMID 22586326].
SIRT7 interacts with RPS14 (BioGRID) [PMID 22586326]; RPS15 (BioGRID) [PMID 22586326]; RPS16 (BioGRID) [PMID 22586326]; RPS19 (BioGRID) [PMID 22586326]; RPS2 (BioGRID) [PMID 22586326]; RPS23 (BioGRID) [PMID 22586326]; RPS24 (BioGRID) [PMID 22586326]; RPS26 (BioGRID) [PMID 22586326]; RPS3A (BioGRID) [PMID 22586326]; RPS4X (BioGRID) [PMID 22586326]; RPS5 (BioGRID) [PMID 22586326]; RPS6 (BioGRID) [PMID 22586326]; RPS7 (BioGRID) [PMID 22586326]; RPS8 (BioGRID) [PMID 33961781]; RPSA (BioGRID) [PMID 22586326]; RRP1 (BioGRID) [PMID 22586326]; RRP12 (BioGRID) [PMID 22586326]; RRP1B (BioGRID) [PMID 22586326]; RRP7A (BioGRID) [PMID 22586326]; RRP8 (BioGRID) [PMID 22586326]; RRP9 (BioGRID) [PMID 22586326, 26867678]; RRS1 (BioGRID) [PMID 22586326]; RSF1 (BioGRID) [PMID 22586326]; RSL1D1 (BioGRID) [PMID 22586326]; RTCB (BioGRID) [PMID 22586326].
SIRT7 interacts with S100A8 (BioGRID) [PMID 22586326]; SART1 (BioGRID) [PMID 22586326]; SART3 (BioGRID) [PMID 22586326]; SBF1 (BioGRID) [PMID 22586326]; SCAF11 (BioGRID) [PMID 22586326]; SCARNA10 (BioGRID) [PMID 26867678]; SCARNA13 (BioGRID) [PMID 26867678]; SCARNA23 (BioGRID) [PMID 26867678]; SCARNA5 (BioGRID) [PMID 26867678]; SCARNA6 (BioGRID) [PMID 26867678]; SDHA (BioGRID) [PMID 22586326]; SEC13 (BioGRID) [PMID 22586326]; SEC16A (BioGRID) [PMID 22586326]; SEC23A (BioGRID) [PMID 22586326]; SEC23B (BioGRID) [PMID 22586326]; SEC24C (BioGRID) [PMID 22586326]; SERBP1 (BioGRID) [PMID 22586326]; SERF2 (BioGRID) [PMID 33961781]; SERPINH1 (BioGRID) [PMID 22586326]; SF3A1 (BioGRID) [PMID 22586326]; SF3B1 (BioGRID) [PMID 22586326]; SF3B2 (BioGRID) [PMID 22586326]; SFPQ (BioGRID) [PMID 22586326]; SIRT1 (BioGRID) [PMID 28655758]; SKIC2 (BioGRID) [PMID 22586326].
SIRT7 interacts with SKIC3 (BioGRID) [PMID 22586326]; SLC25A13 (BioGRID) [PMID 22586326, 26867678]; SLTM (BioGRID) [PMID 22586326]; SMARCA2 (BioGRID) [PMID 22586326]; SMARCA4 (BioGRID) [PMID 22586326]; SMARCC1 (BioGRID) [PMID 22586326]; SMARCC2 (BioGRID) [PMID 22586326]; SMC4 (BioGRID) [PMID 22586326]; SMCHD1 (BioGRID) [PMID 22586326]; SMU1 (BioGRID) [PMID 22586326]; SND1 (BioGRID) [PMID 22586326]; SNORA10 (BioGRID) [PMID 26867678]; SNORA11D (BioGRID) [PMID 26867678]; SNORA16A (BioGRID) [PMID 26867678]; SNORA50C (BioGRID) [PMID 26867678]; SNORA53 (BioGRID) [PMID 26867678]; SNORA54 (BioGRID) [PMID 26867678]; SNORA5A (BioGRID) [PMID 26867678]; SNORA5C (BioGRID) [PMID 26867678]; SNORA73A (BioGRID) [PMID 26867678]; SNORA73B (BioGRID) [PMID 26867678]; SNORA74A (BioGRID) [PMID 26867678]; SNORA77 (BioGRID) [PMID 26867678]; SNORA78 (BioGRID) [PMID 26867678]; SNORA79 (BioGRID) [PMID 26867678].
SIRT7 interacts with SNORA80A (BioGRID) [PMID 26867678]; SNORA80E (BioGRID) [PMID 26867678]; SNORD104 (BioGRID) [PMID 26867678]; SNORD12C (BioGRID) [PMID 26867678]; SNORD13 (BioGRID) [PMID 26867678]; SNORD14C (BioGRID) [PMID 26867678]; SNORD14D (BioGRID) [PMID 26867678]; SNORD17 (BioGRID) [PMID 26867678]; SNORD23 (BioGRID) [PMID 26867678]; SNORD33 (BioGRID) [PMID 26867678]; SNORD34 (BioGRID) [PMID 26867678]; SNORD35A (BioGRID) [PMID 26867678]; SNORD36C (BioGRID) [PMID 26867678]; SNORD38A (BioGRID) [PMID 26867678]; SNORD3A (BioGRID) [PMID 26867678]; SNORD3B-1 (BioGRID) [PMID 26867678]; SNORD59A (BioGRID) [PMID 26867678]; SNORD60 (BioGRID) [PMID 26867678]; SNORD62A (BioGRID) [PMID 26867678]; SNORD62B (BioGRID) [PMID 26867678]; SNORD8 (BioGRID) [PMID 26867678]; SNORD88B (BioGRID) [PMID 26867678]; SNRNP200 (BioGRID) [PMID 22586326]; SNRNP70 (BioGRID) [PMID 22586326]; SNW1 (BioGRID) [PMID 22586326].
SIRT7 interacts with SNX9 (BioGRID) [PMID 22586326]; SON (BioGRID) [PMID 22586326]; SPAG9 (BioGRID) [PMID 22586326]; SPEN (BioGRID) [PMID 22586326]; SPTAN1 (BioGRID) [PMID 22586326]; SPTBN1 (BioGRID) [PMID 22586326]; SPTBN2 (BioGRID) [PMID 22586326]; SRP68 (BioGRID) [PMID 22586326]; SRP72 (BioGRID) [PMID 22586326]; SRPK1 (BioGRID) [PMID 22586326, 32711345]; SRRM1 (BioGRID) [PMID 22586326]; SRRM2 (BioGRID) [PMID 22586326]; SRSF2 (BioGRID) [PMID 22586326]; SRSF3 (BioGRID) [PMID 22586326]; SRSF4 (BioGRID) [PMID 22586326]; SRSF5 (BioGRID) [PMID 22586326]; SSB (BioGRID) [PMID 22586326]; STAG2 (BioGRID) [PMID 22586326]; STAU1 (BioGRID) [PMID 22586326]; STOML2 (BioGRID) [PMID 22586326]; STRBP (BioGRID) [PMID 22586326]; SUGP2 (BioGRID) [PMID 22586326]; SUPT5H (BioGRID) [PMID 22586326]; SUPT6H (BioGRID) [PMID 22586326]; SURF6 (BioGRID) [PMID 22586326].
SIRT7 interacts with SYMPK (BioGRID) [PMID 22586326]; SYNCRIP (BioGRID) [PMID 22586326]; SYNE1 (BioGRID) [PMID 22586326]; SYNE2 (BioGRID) [PMID 22586326]; TAF15 (BioGRID) [PMID 22586326]; TASOR2 (BioGRID) [PMID 22586326]; TBL3 (BioGRID) [PMID 22586326]; TCF20 (BioGRID) [PMID 22586326]; TCOF1 (BioGRID) [PMID 22586326]; TEX10 (BioGRID) [PMID 22586326]; TGM3 (BioGRID) [PMID 22586326]; THOC2 (BioGRID) [PMID 22586326]; TJP1 (BioGRID) [PMID 22586326]; TJP2 (BioGRID) [PMID 22586326]; TLN1 (BioGRID) [PMID 22586326]; TNKS1BP1 (BioGRID) [PMID 22586326]; TNPO1 (BioGRID) [PMID 22586326]; TOP1 (BioGRID) [PMID 22586326]; TOP2A (BioGRID) [PMID 32711345]; TOPORS (BioGRID) [PMID 26867678]; TP53 (BioGRID) [PMID 22586326]; TP53BP1 (BioGRID) [PMID 22586326]; TPP2 (BioGRID) [PMID 22586326]; TPR (BioGRID) [PMID 22586326]; TRIM25 (BioGRID) [PMID 32711345].
SIRT7 interacts with TRIP12 (BioGRID) [PMID 22586326]; TRRAP (BioGRID) [PMID 22586326]; TSR1 (BioGRID) [PMID 22586326]; TTF1 (BioGRID) [PMID 22586326]; TTLL12 (BioGRID) [PMID 22586326]; TUBA1C (BioGRID) [PMID 22586326]; TUBB4A (BioGRID) [PMID 22586326]; TUFM (BioGRID) [PMID 22586326]; TUT7 (BioGRID) [PMID 22586326]; U2AF2 (BioGRID) [PMID 22586326]; U2SURP (BioGRID) [PMID 22586326]; UBAP2L (BioGRID) [PMID 22586326]; UBE2O (BioGRID) [PMID 22586326]; UBE2R2 (BioGRID) [PMID 28886238]; UBR4 (BioGRID) [PMID 22586326]; UBR5 (BioGRID) [PMID 22586326]; UBTF (BioGRID) [PMID 19174463, 22147730, 22586326, 24207024, 26867678]; UGGT1 (BioGRID) [PMID 22586326]; UPF1 (BioGRID) [PMID 22586326]; UQCRC1 (BioGRID) [PMID 22586326]; UQCRC2 (BioGRID) [PMID 22586326]; URB1 (BioGRID) [PMID 22586326]; URB2 (BioGRID) [PMID 22586326]; USP11 (BioGRID) [PMID 22586326]; USP17L2 (BioGRID) [PMID 36040642].
SIRT7 interacts with USP24 (BioGRID) [PMID 22586326]; USP34 (BioGRID) [PMID 22586326]; USP39 (BioGRID) [PMID 32711345]; USP47 (BioGRID) [PMID 22586326]; USP5 (BioGRID) [PMID 22586326]; USP7 (BioGRID) [PMID 22586326, 28655758, 32711345]; USP9X (BioGRID) [PMID 22586326]; UTP14A (BioGRID) [PMID 22586326]; UTP15 (BioGRID) [PMID 22586326]; UTP18 (BioGRID) [PMID 22586326]; UTP20 (BioGRID) [PMID 22586326]; UTP25 (BioGRID) [PMID 22586326]; UTP4 (BioGRID) [PMID 22586326]; UTP6 (BioGRID) [PMID 22586326]; UTRN (BioGRID) [PMID 22586326]; VCL (BioGRID) [PMID 22586326]; VCP (BioGRID) [PMID 22586326]; VDAC1 (BioGRID) [PMID 22586326]; VIRMA (BioGRID) [PMID 22586326]; WARS1 (BioGRID) [PMID 22586326]; WASF2 (BioGRID) [PMID 32711345]; WDR12 (BioGRID) [PMID 22586326]; WDR18 (BioGRID) [PMID 22586326]; WDR3 (BioGRID) [PMID 22586326]; WDR36 (BioGRID) [PMID 22586326].
SIRT7 interacts with WDR43 (BioGRID) [PMID 22586326]; WDR46 (BioGRID) [PMID 22586326]; WDR6 (BioGRID) [PMID 22586326]; WDR75 (BioGRID) [PMID 22586326]; WDR77 (BioGRID) [PMID 28886238, 30282801, 32711345]; XAB2 (BioGRID) [PMID 22586326]; XPO1 (BioGRID) [PMID 22586326]; XPO5 (BioGRID) [PMID 22586326]; XPO7 (BioGRID) [PMID 22586326]; XPOT (BioGRID) [PMID 22586326]; XRCC5 (BioGRID) [PMID 22586326]; XRCC6 (BioGRID) [PMID 22586326, 28655758]; XRN1 (BioGRID) [PMID 22586326]; XRN2 (BioGRID) [PMID 22586326]; YLPM1 (BioGRID) [PMID 22586326]; YTHDC2 (BioGRID) [PMID 22586326]; ZBTB11 (BioGRID) [PMID 22586326]; ZC3H11A (BioGRID) [PMID 22586326]; ZC3H13 (BioGRID) [PMID 22586326]; ZC3H14 (BioGRID) [PMID 22586326]; ZC3H18 (BioGRID) [PMID 22586326]; ZC3HAV1 (BioGRID) [PMID 22586326]; ZCCHC3 (BioGRID) [PMID 22586326]; ZCCHC8 (BioGRID) [PMID 22586326]; ZFR (BioGRID) [PMID 22586326].
SIRT7 interacts with ZMYM3 (BioGRID) [PMID 22586326]; ZNF197 (BioGRID) [PMID 26867678]; ZNF318 (BioGRID) [PMID 22586326]; ZNF512 (BioGRID) [PMID 22586326]; ZNF638 (BioGRID) [PMID 22586326]; ZRANB1 (BioGRID) [PMID 35944360]; ZSWIM8 (BioGRID) [PMID 22586326].